Organism: Mus musculus
Source: UniBind robust binding sites (part 2 of 5)
Method: ChIP-seq peaks with a well-placed motif match, within 1000 bases of a transcription start site; from most of the collection's experiments

Genes with a site, most supported first, continued:
Nipal3, Ifnlr1, Pnrc2, Fuca1, Gale, Lypla2, ENSMUSG00000059291, Epha8, Cdc42, Ece1, ENSMUSG00000085823, Tmco4, ENSMUSG00000094359, ENSMUSG00000087646, Klhdc7a, Mir2139, Arhgef10l, Crocc, Necap2, Cplane2, ENSMUSG00000085395, Gm13074, Slc25a34, Dnajc16, Fhad1,
4930455G09Rik, Pramel12, Zfp984, Gm20707, Mthfr, Fbxo6, Gm13209, Tardbp, Rpsa-ps12, Pgd, ENSMUSG00000084807, Spsb1, Gm13091, ENSMUSG00000085097, Park7, Acot7, Rer1, Morn1, Gnb1, Nadk, Cdk11b, Gm16023, Atad3a, Atad3aos, Mrpl20,
Ints11, Cptp, Ube2j2, Tnfrsf18, Noc2l, Krit1, Ankib1, Fzd1, Cldn12, Steap4, ENSMUSG00000105068, Gm37153, Dmtf1, Rsbn1l, Psmc2, Dnajc2, Tomm7, Smarcd3, Prkag2, 1700096K18Rik, Insig1, Tyms, Mir1960, Cenpa, Slc5a6,
Gm9924, Mpv17, ENSMUSG00000101678, Gtf3c2, Zfp513, Gm43659, ENSMUSG00000106950, Zfp512, Supt7l, Slc4a1ap, Gm43852, Pisd, Prr14l, Tmem129, Tacc3, Poln, Haus3, Sh3bp2, Slc75a1, Nop14, Grk4, Trmt44, Tbc1d14, Stx18, Tmem128,
Slc2a9, Wdr1, Bod1l, Cpeb2, Fbxl5, Gm42966, Lcorl, Dhx15, 9230114K14Rik, Gm15819, 5830416I19Rik, Gm43837, ENSMUSG00000093029, ENSMUSG00000097668, Klf3, Rfc1, N4bp2, ENSMUSG00000106978, Rbm47, Gm26725, Limch1, Gnpda2, Fryl, ENSMUSG00000106735, Gm42599,
Scfd2, Lnx1, ENSMUSG00000085657, Exoc1, ENSMUSG00000072852, Hopx, Ythdc1, Utp3, Cox18, Ankrd17, Gm9958, Pf4, Gm19619, Rchy1, Thap6, Nup54, ENSMUSG00000083700, Cnot6l, Mrpl1, Anxa3, Gm42602, Gm42601, Sec31a, Mrps18c, Helq,
Gm43511, Gpat3, Wdfy3, ENSMUSG00000106492, Hsd17b11, Cdc7, Btbd8, Rpl5, ENSMUSG00000104904, ENSMUSG00000093479, A430073D23Rik, Gtpbp6, ENSMUSG00000081865, Gm15792, Ep400, Gm15559, Pus1, Gm43118, ENSMUSG00000098599, Tfip11, Ccdc121rt3, 2900026A02Rik, Ssh1, Foxn4, Tchp,
Mlec, Rnf10, Gm13829, Srsf9, Prkab1, Gm13839, Vsig10, ENSMUSG00000072688, Wsb2, ENSMUSG00000082365, Gm43785, Gm43579, Rasal1, Gm15749, Oas1c, Oas1b, Rpl6, Gm26205, Atxn2, ENSMUSG00000104719, Arpc3, P2rx7, Rnf34, Gm15747, Gm42907,
Gm42651, Mphosph9, Mtrfr, Kmt5a, Ddx55, Atp6v0a2, Gm42838, ENSMUSG00000104932, Slc15a4, Gm43474, Chchd2, Gusb, Asl, Crcp, Rabgef1, Tmem248, Sbds, Tyw1, Gm42588, Gm43018, Gm42626, Gm42884, 9030607J07Rik, Wbscr25, Abhd11,
ENSMUSG00000106913, Polr2j, Gm5050, Sh2b2, Ift22, Serpine1, Trim56, Mir8116, Pop7, 9130604C24Rik, Mospd3, ENSMUSG00000105408, Fbxo24, Pilrb1, ENSMUSG00000106478, Pilrb2, Gm43495, Zscan21, Ap4m1, Mcm7, Trappc14, 6330418K02Rik, Micall2, ENSMUSG00000087248, Mad1l1,
Ap5z1, Radil, Gm43378, Zdhhc4, ENSMUSG00000089889, Cyth3, Ccz1, ENSMUSG00000093856, Tecpr1, Gm43267, Arpc1b, Pdap1, Bud31, Atp5mf, Mtif3, Polr1d, Pan3, ENSMUSG00000108207, Gm15411, Gm42788, Uspl1, Mm2pr, Alox5ap, Hsph1, Brca2,
ENSMUSG00000106764, ENSMUSG00000097321, ENSMUSG00000054622, Gm42906, Samd9l, Vps50, Bet1, Pon3, Pon2, Sdhaf3, Gm26774, C1galt1, Coxfa4, Phf14, Tes, Gm43843, Cped1, Pot1a, Rbm28, Tnpo3, Tspan33, Ahcyl2, ENSMUSG00000082036, Zc3hc1, Tmem209,
Ssmem1, 2210408F21Rik, Akr1b10, Cnot4, Mtpn, Gm23231, Ubn2, Adck2, Mrps33, Ssbp1, Sval2, Arhgef5, Gm44731, Zfp467, Gimap9, Gm10242, ENSMUSG00000107993, Hoxa3, Gm28308, Hibadh, ENSMUSG00000081872, Znrf2, Gm44185, Pde1c, Lsm5,
Kbtbd2, ENSMUSG00000108080, Herc3, Smarcad1, Mad2l1, Gng12, ENSMUSG00000053442, Rpl19-ps9, Immt, Gm44771, ENSMUSG00000108371, Capg, Tgoln1, Mrpl19, Pole4, Gm17034, Gm32591, Loxl3, Dok1, Aup1, Htra2, Dguok, Atp6v1b1, Nagk, Spr,
Snrpg, ENSMUSG00000101655, Anxa4, Gfpt1, Aplf, E230015B07Rik, Isy1, Sec61a1, Gm44430, ENSMUSG00000097730, Gm43999, ENSMUSG00000093052, Ccdc174, Gm44712, Rbsn, Prickle2, ENSMUSG00000097462, Tmf1, ENSMUSG00000107558, Trnt1, Itpr1, Bhlhe40, 0610040F04Rik, Thumpd3, Gm43868,
Mtmr14, Brpf1, Tada3, Arpc4, Gm44053, Atg7, Pparg, Tmem40, Rpl32, Snora7a, Plxnd1, Tmcc1, ENSMUSG00000092625, Gm23527, ENSMUSG00000107434, Gm45083, Zfp637, Hnrnpf, ENSMUSG00000042087, Gm43863, Bms1, Cacna1c, Adipor2, Kdm5a, Atp6v1e1,
Bcl2l13, Gm4651, Pex26, Apobec1, Gm5112, Phb2, Emg1, Grcc10, Rnu7, Tpi1, Cops7a, Gapdh, Mir8113, Ltbr, Tnfrsf1a, Ndufa9, Parp11, Pzp2, ENSMUSG00000107946, Clec12a, Etv6, Gm43982, Gm17089, Pyroxd1, Gm31108,
Etfrf1, Dnai7, ENSMUSG00000087204, Itpr2, Med21, Mrps35, Klhl42, Ergic2, 4732416N19Rik, ENSMUSG00000063171, Ipo8, 2610017A05Rik, Amn1, Tfpt, Prpf31, Leng8, D030047H15Rik, Ppp1r12c, Kmt5c, Gm24537, Ube2s, Isoc2b, Sbk3, Zfp865, U2af2,
Gm45133, Epn1, Zfp444, Zfp28, Zscan18, Zfp324, Zbtb45, Ccdc9, Gm45508, Gm45510, Slc1a5, Calm3, Hif3a, Pglyrp1, Fbxo46, ENSMUSG00000089636, Vasp, Mir343, Cblc, Ceacam20, Zfp180, Zfp112, Zfp108, Smg9, Ceacam10,
Rps19, Zfp574, Mir7048, Megf8, ENSMUSG00000108579, Ccdc97, Cyp2t4, Snrpa, Actmap, Shkbp1, Akt2, Zfp780b, Fcgbp, Fbl, ENSMUSG00000109015, Rps16, ENSMUSG00000077711, Acp7, Map4k1, Eif3k, Catsperg1, Kcnk6, Spint2, Sipa1l3, ENSMUSG00000100111,
Zfp790, 1700020L13Rik, Wdr62, Alkbh6, Psenen, U2af1l4, Gm49396, Dmkn, Gm29439, Scgb2b27, Gpi1, Gm44837, ENSMUSG00000093153, Cep89, Faap24, ENSMUSG00000097509, AI987944, Gm17102, Zfp141, Zfp715, Etfb, Etfbl, Zfp719, Ctu1, ENSMUSG00000108783,
2310002F09Rik, Klk1b11, Klk1b26, Josd2, Nr1h2, Vrk3, Zfp473, ENSMUSG00000074141, Akt1s1, Tbc1d17, Mir707, Gm15545, Prmt1, Rras, Slc6a21, Sphk2, Rpl18, Grwd1, ENSMUSG00000110020, Odad1, Gm45442, Gtf2h1, Hps5, Ldha, Tsg101,
Spty2d1, Gm32031, Mrgprx3-ps, Htatip2, Cyfip1, Herc2, Gm34121, Klf13, Mphosph10, Mcee, Gm44794, ENSMUSG00000109039, Gm44532, ENSMUSG00000108345, ENSMUSG00000108812, Gm44686, Gm44815, Hapln3, Mfge8, Ap3s2, ENSMUSG00000097699, Gm44950, Zfp710, Gm21057, Sema4b,
Cib1, Gdpgp1, Vps33b, Rccd1, Fes, Wdr73, Rps17, Whamm, 3110040N11Rik, Gm45845, Gm45016, Stard5, Gm16638, Gm45838, ENSMUSG00000085080, Tlnrd1, Ctsc, Hikeshi, Gm44860, Ccdc83, Ankrd42, Gm37008, Nars2, C230038L03Rik, Alg8,
Ints4, Rps3, Snord15a, Xrra1, Spcs2, Pold3, Dnajb13, Coa4, Rab6a, ENSMUSG00000109171, Arap1, Folr1, Lrrc51, Gm45313, Pgap2, Rrm1, Trim68, Or52b2, Cnga4, Smpd1, Gm22504, Eif3f, Lmo1, Tmem41b, Swap70,
Sbf2, Ampd3, Tead1, Rras2, Copb1, Psma1, Plekha7, Gm45155, Itpripl2, Tmc5, Vps35l, ENSMUSG00000108979, Gprc5b, ENSMUSG00000053358, Cog7, Gm44987, Dctn5, Palb2, Gm44703, Eif3c, Gm25579, Cln3, Apobr, Bola2, Slx1b,
Ppp4c, Tlcd3b, Aldoa, Cd2bp2, Mylpf, Tbc1d10b, Zfp553, Prr14, Fbrs, Phkg2, Gm28198, Fbxl19, Hsd3b7, Zfp668, Zfp646, Kat8, Prss8, Pycard, Gm45205, Armc5, Zfp696, Rusf1, Wdr11, Fam53b, Abraxas2,
ENSMUSG00000097595, Ctbp2, Fgfr2, Uros, Bccip, Gm45397, ENSMUSG00000110115, Bet1l, Ric8a, Gm45785, Sirt3, Psmd13, Ifitm2, Gm45717, Sigirr, Ano9, Taldo1, Rplp2, Cracr2b, ENSMUSG00000109592, Krtap5-26, Tssc4, Slc67a1, Mir3105, Gm14376,
LTO1, Bc1, Tpcn2, Insr, Xab2, Pet100, Gm44776, Zfp958, Cars2, Ing1, Spaca7b, Gm15348, Mcf2l, Atp7b, Alg11, Mrps31, Gm45453, Ikbkb, Golga7, Gm45412, Plekha2, ENSMUSG00000110148, ENSMUSG00000110127, Gm45411, Erlin2,
Gm45267, Gm45266, Eif4ebp1, Mak16, Ubxn8, Tnks, ENSMUSG00000054247, Eri1, AI429214, B430010I23Rik, ENSMUSG00000085672, Mtus1, Asah1, Frg1, Tlr3, Sorbs2, Cfap97, Gm45255, Gm45253, Gm16675, Gm45479, ENSMUSG00000110374, Gm45481, Rwdd4a, Trappc11,
Cdkn2aip, E030037K01Rik, Dctd, Fbxo8, Cep44, Sap30, Gm45634, ENSMUSG00000109797, ENSMUSG00000109579, Tmem192, Gm45242, Tma16, Naf1, Nat2, Psd3, ENSMUSG00000087266, Gm15656, Zfp930, Zfp869, Atp13a1, Zfp866, Ndufa13, Tssk6, Ssbp4, Slc5a5,
Slc27a1, Niban3, B3gnt3, Zfp709, Tpm4, Ap1m1, Slc35e1, Nwd1, Arhgap10, ENSMUSG00000097882, Tmem184c, Slc10a7, Zfp827, Gm27048, Usp38, Il15, Noazfp, Elmod2, Pkn1, Mir8111, Brme1, Cc2d1a, D8Ertd738e, Mri1, Cacna1a,
Trmt1, G430095P16Rik, Calr, ENSMUSG00000087685, Gcdh, Wdr83, Wdr83os, Dnaja2, Lonp2, ENSMUSG00000098534, Nod2, ENSMUSG00000105321, Chd9, Gm45640, Rbl2, ENSMUSG00000080613, Ces1d, Nudt21, Ogfod1, Mt1, Psme3ip1, Rspry1, Cx3cl1, Dok4, Adgrg1,
Cfap20, Slc38a7, Cmtm3, Ciao2b, Nfatc3, ENSMUSG00000054069, Cog8, Nip7, Cyb5b, Nfat5, Gm38318, Gm20686, Mir3108, Dhx38, Txnl4b, Dhodh, Ap1g1, Vac14, Exosc6, Rfwd3, Znrf1, Zfp1, Bcar1, Nudt7, Wwox,
Dynlrb2, Cdyl2, Gcsh, Gm20694, Sdr42e1, Mphosph6, ENSMUSG00000074065, Osgin1, Gm45747, Gm15684, Zdhhc7, A130014A01Rik, Mir7687, Klhdc4, ENSMUSG00000077421, ENSMUSG00000098109, Banp, Gm27011, Mir7237, Il17c, A530010L16Rik, Ankrd11, 2810013P06Rik, Def8, Rab4a,
Ccsap, Cog2, Fsaf1, Gnpat, Disc1, Coa6, Gm45805, Gm31718, Rbm34, Nrp1, Mir1903, Gm45746, Itgb1, Gm10722, Gm11168, Gm10720, Gm10719, Gm10717, Pdgfd, Dync2h1, Birc3, Yap1, Gm45494, Maml2, Mtmr2,
Gm18997, Fut4, Med17, Bkgd, Slc36a4, Chordc1, Zfp317, Zfp560, ENSMUSG00000110910, Zfp26, Fbxl12os, Gm48069, Fbxl12, Ubl5, Pin1, Eif3g, Ap1m2, Slc44a2, Yipf2, Timm29, Swsap1, Elof1, ENSMUSG00000111856, Zfp809, ENSMUSG00000097701,
St14, Gm31408, Arhgap32, ENSMUSG00000110774, Tirap, Srpra, Foxred1, Ccdc15, Tbrg1, Gramd1b, Gm16096, Hspa8, Mir100hg, ENSMUSG00000111462, Gm48814, ENSMUSG00000111511, Nlrx1, Dpagt1, Vps11, Hyou1, Gm47230, Gm24166, Atp5mg, Ube4a, Jaml,
Pcsk7, Rnf214, Gm48529, A830035O19Rik, Zpr1, Gm22805, Nxpe1-ps, Ankk1, 2310030G06Rik, Arhgap20os, Ddx10, Exph5, 4930550C14Rik, Atm, Npat, Tnfaip8l3, Mir5710, Ireb2, Gm47175, Man2c1, Man2c1os, Commd4, Ulk3, Ubl7, Stra6,
Mir6385, Nptn, Bbs4, Gm47676, Lrrc49, ENSMUSG00000111147, Smad3, Snapc5, Gm48855, Rab11a, Dpp8, Parp16, Pdcd7, Kbtbd13, Trip4, Csnk1g1, Ciao2a, Usp3, Rps27l, Bnip2, Gm28731, Myo1e, Rnf111, Mindy2, Adam10,
Polr2m, Ccpg1, Pierce2, Pigb, Pigbos1, Rsl24d1, Gm27211, Atosa, Arpp19, Tmod3, Sack1b, Lrrc1, Gm34829, Cilk1, C920006O11Rik, Cox7a2, Cdc50a, 4930429F24Rik, ENSMUSG00000111820, Bckdhb, Gm36278, Gm48830, Dop1a, Bcl2a1d, Gm37560,
Bcl2a1a, Ctsh, Gm29395, ENSMUSG00000102097, Zbtb38, Copb2, ENSMUSG00000051074, Cep70, Gm38327, 1600029I14Rik, Dbr1, Nck1, Stag1, Gm37314, Cep63, Anapc13, Gm36957, Trf, Acp3, Mrpl3, Atp2c1, Pik3r4, Twf2, Poc1a, Rpl29,
Abhd14b, Rad54l2, Dcaf1, Nprl2, Cyb561d2, Rassf1, Hyal2, Slc38a3, Sema3f, Mon1a, Traip, Amt, Gpx1, Gm37401, Qars1, Prkar2a, Shisa5, Kif9, Klhl18, Ltf, Pdcd6ip, Ubp1, Bcl2a1c, Cnot10, Cmtm8,
Stt3b, Gm48038, D730003K21Rik, Cmc1, Gm17399, Dlec1, Oxsr1, Gm38642, ENSMUSG00000111498, Gm15566, Trak1, Gm47095, Lyzl4, Gm39465, Gm35454, Zfp445, Tmem42, Gm9856, Gm49323, Cdcp1, Sacm1l, Lztfl1, Fyco1, 2010315B03Rik, Shroom4,
Gripap1, ENSMUSG00000093217, Uba1, Gm14541, Nkap, Ndufa1, Rnf113a1, Mcts1, Thoc2, Xiap, Zfp280c, Slc25a14, Rap2c, Pabir2, Fate1, F8a, Avpr2, Prkx, Eif2s3x, Ophn1, Dlg3, Gjb1, Abcb7, Pbdc1, Atp7a,
Gla, Hnrnph2, Tceal9, Morf4l2, Gm53027, Psmd10, Atg4a, Acsl4, Ribc1, Smc1a, Iqsec2, Mageh1, 9530051G07Rik, Ubqln2, Spin2c, Sat1, ENSMUSG00000052157, Sh3kbp1, Gm15243, Mrpl15, ENSMUSG00000097797, Arfgef1, Sulf1, Col9a1, Spata31e2,
Mir5103, ENSMUSG00000102336, Imp4, Vma22, ENSMUSG00000101223, Ankrd39, Mgat4a, Tsga10, Gm26805, Lipt1, Il1r1, Slc9a4, Gm35801, Mrps9, Tgfbrap1, AI597479, Nck2, Mettl21c, Gls, Gm5975, Hibch, Akap19, Asnsd1, Gm28551, Asdurf,
Ccdc150, Hspd1, Hspe1, Mob4, Kctd18, Orc2, Gm15834, Gm37737, Nop58, ENSMUSG00000083355, Creb1, Gm28845, Pikfyve, Idh1, Acadl, Gm16076, ENSMUSG00000094655, ENSMUSG00000093843, Aamp, Pnkd, Ctdsp1, Zfp142, Bcs1l, Rnf25, Stk36,
Gmppa, Stk11ip, Rhbdd1, Mff, ENSMUSG00000097564, ENSMUSG00000104423, Armc9, Eif4e2, Agap1, ENSMUSG00000088371, Ube2f, Hes6, Asb1, Ndufa10, Mterf4, Gm28535, Gm28536, Thap4, Dtymk, Pam, Serpinb5, Serpinb11, Clasp1, Rnu4atac, ENSMUSG00000107722,
Gm29454, Ptpn4, Ccdc93, Ccnt2, 2900009J06Rik, Map3k19, Rab3gap1, Zranb3, R3hdm1, AA986860, Gm28857, Eif2d, ENSMUSG00000099959, Cdk18, Gm29629, Nfasc, Snrpe, Zbed6, Zc3h11a, Gm37368, Btg2, Kdm5b, Arl8a, Lad1, Ddx59,
9230116N13Rik, ENSMUSG00000104509, Dennd1b, Gm37045, Tpr, Odr4, ENSMUSG00000096851, 2810414N06Rik, Tsen15, Ncf2, Stx6, Acbd6, Qsox1, Tor1aip1, Tor1aip2, Gm7412, Gm36975, Zbtb37, Gas5, Suco, Pigc, Gm38304, Mettl13, Scyl3, Ccdc181,
Gm37184, Tbx19, Tmco1, Aldh9a1, Usf1, Gm15423, Spmip3, Drc8, Smyd3, Coq8a, Sde2, Pycr2, Ccdc121rt1, ENSMUSG00000103722, Degs1, Gm37849, Flvcr1, Pacc1, Lpgat1, Gm38118, Cd46, Zbtb2, Rmnd1, Dcph1, Esr1,
Mtrf1l, Lats1, Ltv1, Gm28289, Nhsl1, Gm33056, Map3k5, Pde7b, Ahi1, Rps12, Gm23130, Gm40614, ENSMUSG00000112803, Rnf146, Gm30698, Traf3ip2, Gm16364, Rev3l, Slc60a2c, Amd1, Cdk19, ENSMUSG00000038491, Smpd2, Ppil6, Gm48670,
Gm48671, Rtn4ip1, Msl3l2, Lims1, Ranbp2, Edar, Septin10, Sowahc, Ddit4, Slc29a3, Hk1, Hk1os, Vps26a, Ddx21, Gm47257, Ddx50, Herc4, ENSMUSG00000045391, Arid5b, Ube2d1, Smarcb1, ENSMUSG00000082619, Pofut2, Gm10941, Slx9,
Krtap10-30, Krtap10-29, Aire, Trappc10, Agpat3, Rnf126, Sbno2, Rps15, Uqcr11, Slc39a3, Eef2, Dapk3, ENSMUSG00000053603, Apba3, BC025920, Zfp873, Tdg, Gm38560, Nopchap1, Ric8b, Pwp1, 1810014B01Rik, Ttc41, Washc3, Ikbip,
Apaf1, Nedd1, Lta4h, Gm48126, Fgd6, Ndufa12, Gm16155, Tmcc3, Cep83, Cep83os, 5730420D15Rik, Eea1, Btg1, Gm34983, Lrriq1, Ccdc59, Mettl25, Bbs10, Rab21, ENSMUSG00000112301, Thap2, Zfc3h1, 1700030O20Rik, 4930579P08Rik, Rab3ip,
ENSMUSG00000112627, Cct2, Dyrk2, ENSMUSG00000088924, Gm38289, Gm15910, Rassf3, ENSMUSG00000111926, ENSMUSG00000112417, Lrig3, Ctdsp2, Tsfm, Os9, Pip4k2c, Mbd6, ENSMUSG00000092593, Ddit3, ENSMUSG00000092384, LOC139637967, ENSMUSG00000086499, Ptges3, Baz2a, Pan2, Coq10a, Mir6917,
Ormdl2, Sarnp, Morc2a, Tug1, Mrps24, Polm, Ddx56, Ppia, Snora9, Snhg15, Wap, C1d, ENSMUSG00000081820, Slc1a4, Ugp2, Gm12043, Gm12051, Gm12052, Commd1, Commd1b, Fam161a, Rel, Prorsd1, ENSMUSG00000085165, Mtif2,
Rps27a, Clhc1, Rhbdf1, Fbxw11, Gm12148, Ublcp1, Gm25296, Mgat1, Maml1, Clk4, Msantd5l, Hnrnpab, Trappc2b, Sar1b, Vdac1, Hspa4, Rad50, Mir7671, Slc22a5, Slc22a4, Gm2a, Mfap3, Fam114a2, Gm12249, Mrpl22,
Zfp692, Arf1, Cops3, Pemt, ENSMUSG00000098349, Gid4, Atpaf2, Lrrc75a, Mmgt2, Trim16, Tvp23b, Mfsd6l, Rpl26, Eif4a1, Tmem102, Cldn7, Phf23, Bacc1, Pld2, ENSMUSG00000072768, Slc25a11, Rnf167, Pimreg, Mybbp1a, Tsr1,
Srr, Smg6, Mir22hg, Prpf8, Mir3971, Gm16075, Glod4, Mrm3, Nsrp1, Mir423, Dhrs13, Dhrs13os, Supt6, Sdf2, Poldip2, Vma12, Lyrm9, Nf1, Adap2, Ccl2, Gm11421, Cct6b, Zfp830, Lig3, Gm11423,
Nle1, Slfn9, Aatf, Dhrs11, 4930502E09Rik, Bcas3, Cltc, Smg8, ENSMUSG00000098925, ENSMUSG00000105115, Mtmr4, Rnf43, Supt4a, Mrps23, Tom1l1, Epn3, Lrrc59, Zfp652os, Gngt2, Snf8, Cdk5rap3, D030028A08Rik, Arhgap23, Mir6927, Fbxl20,
Pgap3, Lrrc3c, Psmd3, ENSMUSG00000085955, Msl1, Krt10, Acly, Odad4, Dhx58, Ghdc, Mlx, Plekhh3, Vps25, Nbr1, Hrob, Hexim1, Arf2, Kansl1, Cdc27, Myl4, Gm9910, Limd2, ENSMUSG00000075480, Ddx5, Cep112,
Amz2, Fam20a, Slc39a11, Gm11693, 1700092K14Rik, Gprc5c, Cd300lf, Nat9, Slc38a12, Kctd2, Atp5pd, Slc25a19, Llgl2, Recql5, Sap30bp, Exoc7, Snhg20, ENSMUSG00000088529, Mir6516, Afmid, Tk1, Pgs1, Lgals3bp, Cant1, Oxld1,
Ccdc137, P4hb, Narf, Wdr45b, Tbcd, Asxl2, 1110002L01Rik, Sf3b6, Klhl29, ENSMUSG00000111889, Slc7a15, ENSMUSG00000113275, ENSMUSG00000098314, Rock2, Cpsf3, ENSMUSG00000062352, Gm25821, Rnaseh1, Sypl1, 4933406C10Rik, Gm48369, Bzw2, Ankmy2, Crppa, ENSMUSG00000091007,
Arl4a, Arl4aos, G2e3, Scfd1, Gm35135, Egln3, Ralgapa1, ENSMUSG00000046747, ENSMUSG00000092949, Pax9, ENSMUSG00000112911, Sec23a, Pnn, Gm527, Mgat2, Rpl36al, ENSMUSG00000052673, ENSMUSG00000113302, Prkch, Gm47690, Gm47689, Ppp2r5e, ENSMUSG00000073000, Fntb, Churc1,
Gm48224, Arg2, Rdh11, 9430078K24Rik, Actn1, S2bpcox16, Synj2bp, Gm17191, ENSMUSG00000091947, Gm47681, Riox1, Gm26571, Rnf113a2, Aldh6a1, Lin52, Isca2, Npc2, Rps6kl1, Slirp, ENSMUSG00000079036, Ptpn21, Dglucy, Tc2n, Golga5, Ifi27,
ENSMUSG00000088789, ENSMUSG00000113722, ENSMUSG00000079359, Gm17111, Aspg, Mir203, Brf1, Esyt2, Gm48079, Gm18955, Macc1, Calm5, Akr1e1, ENSMUSG00000094772, Gtpbp4, Larp4b, Chrm3, Edaradd, B3galnt2, Inhba, Yae1d1, Gm48778, Zscan26, Zkscan8, H4c11,
Gm11292, H3c7, H2bc9, H4c6, H3c6, H4c2, ENSMUSG00000075029, Ripor2, BC005537, Acot13, Tdp2, E2f3, ENSMUSG00000084175, Gmds, ENSMUSG00000113965, Gm54771, Wrnip1, Serpinb6b, Gm48766, Nrn1, Gm47732, ENSMUSG00000114828, ENSMUSG00000114800, ENSMUSG00000114525, Gm47118,
Gm34466, Mylip, Gm48581, Ippk, Fbxw17, Gm26651, ENSMUSG00000113737, Sptlc1, Thoc3, 4833439L19Rik, Rnf44, Unc5a, Tmed9, Qng1, Gm47359, Golm1, Isca1, ENSMUSG00000089875, Gm48397, Fancc, Ptch1, Gm7712, Zfp459, Zfp729b, Zfp273,
Gm17108, Gm47890, Exoc3, Zfp72, Cast, Pcsk1, Rfesd, Polr3g, Mblac2, Zcchc9, Serinc5, Ap3b1, Gm9776, Tbca, Pde8b, Zbed3, Poc5, Polk, Cert1, Hmgcr, Gfm2, Nsa2, Ankra2, Utp15, Tnpo1,
Ptcd2, Mrps27, Bdp1, Naip2, Naip5, Ccdc125, Erbin, Ppwd1, Cenpk, Adamts6, ENSMUSG00000042590, Gapt, Plk2, Esm1, Mrps30, ENSMUSG00000097411, ENSMUSG00000072723, Gm26661, Ptprg, Gm15913, Rpl15, Nkiras1, ENSMUSG00000114352, 4933413J09Rik, Arf4,
ENSMUSG00000090861, Pde12, ENSMUSG00000096052, Mir7672, Hesx1, Sfmbt1, Nek4, Tnnc1, Capn7, Ankrd28, Dph3, Oxnad1, Gm21010, Gm15765, Ero1a, Psmc6, Gnpnat1, ENSMUSG00000115275, Mir5131, 4933425B07Rik, Gm49319, Dlgap5, Ap5m1, Exoc5, Naa30,
Ttc5, Klhl33, ENSMUSG00000115312, Rnase10, Rnase4, Ang, Mettl17, Gm43766, Dad1, Abhd4, Lrp10, ENSMUSG00000115767, Haus4, Ajuba, Bcl2l2, Gm20521, Thtpa, Fitm1, Tm9sf1, Gm49747, Tgm1, Rabggta, Cma2, Cpap, Parp4,
Gm8971, Eef1akmt1, 1700039M10Rik, Sap18, Mir3077, Phf11d, Cab39l, Setdb2, Cdadc1, ENSMUSG00000097997, Msra, Esco2, Ccdc25, Ebf2, Ccar2, 9930012K11Rik, Sorbs3, Gm49417, Polr3d, Mir320, Gm6986, Cog3, Slc25a30, Gpalpp1, Nufip1,
Tsc22d1, Pibf1, Dis3, Cln5, ENSMUSG00000115548, Gm48970, Gm49179, Dnajc3, Farp1, Ubac2, ENSMUSG00000102112, Tm9sf2, ENSMUSG00000085615, Ggact, 4930594M22Rik, Ghr, Fbxo4, Ptger4, Fyb1, Gm37743, Wdr70, Nup155, Dnajc21, Tars1, Drosha,
6030458C11Rik, Fbxl7, Cpq, Rida, Pop1, Gm48961, Cox6c, Spag1, Gm49282, Zfp706, Gm26766, Rrm2b, ENSMUSG00000115249, Gm8705, Gm49097, Gm19303, Eif3h, Utp23, ENSMUSG00000115761, Zfp572, St3gal1, ENSMUSG00000093387, Chrac1, Mroh6, Zfp707,
ENSMUSG00000116120, Plec, Sharpin, Maf1, Hgh1, Cpsf1, Arhgap39, Gm49540, Gm36245, Txn2, Ift27, Gm49694, Gcat, Polr2f, 1700088E04Rik, Sox10, Gm10863, Gm16575, Tnrc6b, Gm31462, Mrtfa, 4930483J18Rik, Rbx1, Aco2, Phf5a,
Ndufa6, ENSMUSG00000076395, Cyp2d10, ENSMUSG00000098722, Serhl, Rrp7a, Gm49463, ENSMUSG00000116416, Mcat, Samm50, Gm49539, Chkb, ENSMUSG00000079242, Gm44502, C230037L18Rik, Gxylt1, ENSMUSG00000115699, Hdac7, Lalba, Or11m3, Ccnt1, ENSMUSG00000091050, Rnd1, Prkag1, Lmbr1l,
Gm49449, Tuba1a, Gm49450, 4930578M01Rik, Tuba1c, Prpf40b, Gpd1, Gm5475, Atg101, Mir1941, Slc61a1, Pfdn5, Pcbp2, ENSMUSG00000052414, Atf7, Cbx5, Glycam1, Zfp263, Nubp1, Tnp2, Snx29, Gm9961, Cpped1, Bfar, Pphln1-ps1,
Mpv17l, Pdxdc1, Snai2, Mcm4, Gm18334, Gm49595, Snap29, Pi4ka, Lztr1, Thap7, Gm49785, Ranbp1, Trmt2a, Tango2, Gm49588, Etv5, ENSMUSG00000116847, Dnajb11, Tbccd1, Wdr53, Fbxo45, Rnf168, Tfrc, Iqcg, Rpl35a,
Snx4, Umps, Gm15829, Ccdc14, Hspbap1, Wdr5b, Igsf11, Gm9968, Gm15713, Usf3, Rmp64, Phldb2, Gm15640, Ift57, Cblb, Pcnp, Senp7, Cmss1, Dcbld2, ENSMUSG00000086827, Cpox, Crybg3, Arl6, 4930547E14Rik, 4930453N24Rik,
Gm9584, Gm49591, Gm49228, Hemk2, Tiam1, Urb1, Synj1, Il10rb, Mir6367, Morc3, ENSMUSG00000116927, B3galt5, Bace2, Fam3b, Arid1b, Snx9, Tulp4, Rsph3b, Gm49719, Prkn, Pacrg, Gm49959, Mrpl18, Tcp1, Lix1,
Ppp2r1a, Gm49761, Zfp677, Zfp54, Zfp983, ENSMUSG00000117070, Gm7072, Zfp213, Mir5125, ENSMUSG00000117488, Pdpk1, Traf7, Snord60, Rab26os, Igfals, Jpt2, Tmem204, ENSMUSG00000117741, Rab40c, Capn15, Gm50275, Crebrf, Cuta, Zbtb9, Gm50253,
Spdef, Fkbp5, Mapk14, Gm16196, Mtch1, Wdr4, Gm50103, Brd4, Gm26549, Akap8, Cyp4f17, Zfp871, ENSMUSG00000091968, Zfp101, Hnrnpm, Cd320, Zbtb22, Rgl2, Brd2, Cfb, Msh5, Ly6g6d, Ly6g6e, D17H6S53E, Gm20522,
Prrc2a, Gm23442, Cchcr1, Muc21, Ier3, Mdc1, Abcf1, Rpp21, Trim26, Adgrf4, ENSMUSG00000117011, Slc29a1, F630040K05Rik, ENSMUSG00000117287, Mad2l1bp, Tjap1, Mir6976, Rrp36, Mea1, Klhdc3, Pex6, Pex39, Tbcc, Mrps10, Tomm6,
Tomm6os, Nfya, Oard1, Yju2, Gm16712, Safb2, Safb, Ranbp3, Fut4-ps1, Clpp, Vapa, Mtcl1, Myl12a, Gm49909, Spdyaos, Wdr43, ENSMUSG00000117637, Yipf4, Ttc27, Gm37555, Gm49985, Hnrnpll, Gemin6, Mta3, Thada,
Epas1, ENSMUSG00000117486, Msh6, Mettl4, 2700099C18Rik, ENSMUSG00000117395, Map3k8, 4833419F23Rik, Gm50096, Jcad, Gm7502, Esco1, ENSMUSG00000097440, Mir1901, Taf4b, Dsg2, Trappc8, Zscan30, Sft2d3, ENSMUSG00000097363, Map3k2, Reep5, Fam53c, Ctnna1, Gm41693,
E230025N22Rik, Tmco6, Pcdhgc4, Diaph1, Gm41708, Yipf5, Gm50125, Ap3s1, Atg12, Dtwd2, Gm16283, Srfbp1, ENSMUSG00000086607, 2210409D07Rik, Ndst1, Hmgxb3, Slc26a2, Gm25834, Grpel2, 1500015A07Rik, Mppe1, Impa2, Ptpn2, Rab27b, Mbd2,
Mbd1, Ier3ip1, ENSMUSG00000117732, Hdhd2, Siglec15, Atp9b, Gm50311, Tmx3, Mrpl21, Ighmbp2, Ndufs8, Aldh3b1, Unc93b1, ENSMUSG00000024869, Nudt8, 4833408A19Rik, Ndufv1, Ankrd13d, Rhod, A930001C03Rik, Rbm14, Gm21992, Actn3, Zdhhc24, B4gat1,
Gm50388, Rab1b, Eif1ad, Banf1, Efemp2, Ap5b1, Kat5, Gm50315, Gm16538, ENSMUSG00000098865, Tm7sf2, Gm50151, Prdx5, Nudt22, Trpt1, Slc3a2, Gm25855, Gm25894, ENSMUSG00000108414, Zbtb3, Mta2, Gm50345, Tmem109, Ccdc86, ENSMUSG00000100529,
Zfp91, Gm44505, Vps13a, ENSMUSG00000046388, Anxa1, Mamdc2, Ptar1, Dock8, Gm35554, Plpp6, Spata6l, Cdc37l1, 9130016M20Rik, Sgms1, ENSMUSG00000098742, Gm50112, Cpeb3, Slit1, ENSMUSG00000088220, Zdhhc16, Exosc1, Marveld1, Hps1, Gm16244, Gm50334,
ENSMUSG00000117848, Kazald1, Btrc, ENSMUSG00000114673, Oga, Armh3, 4930505N22Rik, Gm24610, Actr1a, Taf5, Pdcd11, Atp5mk, Xpnpep1, Add3, Pdcd4, Gpam, Gm32492, Ccdc186, Vwa2, Atrnl1, Nmt2, Prpf18, Upf2, Usp6nl, ENSMUSG00000118578,
Atp5f1c, Kin, Rbm17, Pter, Cacnb2, Mllt10, Etl4, Arhgap21, Gm13375, Man1b1, Traf2, Sec16a, 0610009E02Rik, Agpat2, Surf6, Gm13397, Brd3, Rxra, Gtf3c5, Dync2i2, ENSMUSG00000075416, Gpr107, D330023K18Rik, Abl1, Gm13427,
LOC139307843, Cfap157, Gm38011, Rabepk, Traf1, Rab14, ENSMUSG00000087187, Rabgap1, Psmb7, Acvr2a, Orc4, Mbd5, ENSMUSG00000085357, Prpf40a, Acvr1, Upp2, Galnt3, Gm28638, Nostrin, Ppig, Phospho2, Cfap210, Ssb, Ola1, Scrn3,
Cirsr, Chrna1os, Plekha3, Gm13686, Clp1, Mtch2, Kbtbd4, Ndufs3, Slc39a13, Madd, Phf21a, ENSMUSG00000081730, Mir7222, Alkbh3, Hsd17b12, Ttc17, 2810002D19Rik, Caprin1, Cd59a, Eif3m, Elp4, Immp1l, Dnajc24, ENSMUSG00000074981, Arl14ep,
Kif18a, Nop10, Aqr, Meis2, Bahd1, Dnajc17, Zfyve19, Vps18, Ndufaf1, Gm25857, Itpka, Ehd4, Ccndbp1, Mapda, Lcmt2, Spg11, Duoxa1, Spata5l1, Shc4, Eid1, Fahd2a, Mtln, Bcl2l11, Anapc1, Mertk,
Tmem87b, Idh3b, Vps16, Pced1a, Mrps26, 4930473A02Rik, Pank2, Tmx4, Ndufaf5, Esf1, Snrpb2, Pet117, Zfp133-ps, Naa20, 3300002I08Rik, Fkbp1a, ENSMUSG00000087433, Sdcbp2, Mcts2, Pdrg1, Asxl1, 2500004C02Rik, Nol4l, Mmp24os1, Uqcc1,
Epb41l1, 5430405H02Rik, Manbal, Blcap, Snhg17, Ppp1r16b, Gm14221, Sys1, Gm14302, Gm20458, Pigt, Snx21, Pcif1, 1700025C18Rik, Rnf114, Spata2, ENSMUSG00000092849, Rtf2, LOC118568483, Tfap2c, Rae1, Osbpl2, Fndc11, Rtel1, Zgpat,
Arfrp1, Tpd52l2, Dnajc5, Zfp512b, Hey1, Rbis, Armc1, Tbl1xr1, Nceh1, Tnik, Rpl22l1, ENSMUSG00000103827, Prkci, Pik3ca, Mfn1, Ndufb5, Mrpl47, Ccdc39, Dcun1d1, ENSMUSG00000085655, Zfp267, Exosc9, Gm42751, Mfsd8, Gm2011,
Larp1b, Gm38274, Pabpc4l, Slc7a11, Noct, Setd7, Gm30074, Ufm1, Gm42842, Tm4sf1, ENSMUSG00000083538, Rnf13, Serp1, Eif2a, Dhx36, Rsrc1, Mfsd1, Kpna4, B3galnt1, Gm16000, Ctso, Gm26771, Fhdc1, Gatb, ENSMUSG00000085527,
Cd1d1, Lmna, Rab25, Ssr2, Msto1, Ash1l, Dap3, Rusc1, Gba1, Krtcap2, Trim46, Efna1, Zbtb7b, Gm15417, Pygo2, Pbxip1, Adar, Ube2q1, 4632404H12Rik, Gm55835, Ltap1, Ubap2l, Gm53012, Nup210l, Crtc2,
Rorc, Psmb4, Rfx5, Tmod4, Lysmd1, Scnm1, Setdb1, Ecm1, Prpf3, Gm26594, Ciart, Sf3b4, ENSMUSG00000097204, Bola1, ENSMUSG00000097041, Txnip, Acp6, Zfp697, Wars2, Spag17, Man1a2, Igsf3, Gm42939, Atp1a1, Sike1,
Trim33, Gm43260, Rhoc, Cttnbp2nl, Ddx20, Gm43331, I830077J02Rik, Slc16a4, Ampd2, Gm12500, Gm43099, Taf13, Gm17954, Extl2, Slc30a7, Gm43542, Palmd, 4930455H04Rik, Snx7, Gm9353, ENSMUSG00000104902, Slc44a3, A530020G20Rik, ENSMUSG00000057359, Mir760,
ENSMUSG00000105057, Bcar3, Arln, 4933405D12Rik, Camk2d, Gar1, Gm43349, Tet2, Cxxc4, Cenpe, Slc39a8, Trmt10a, Mttp, Gm38006, 2410004B18Rik, Gm10636, Ctbs, Adgrl2, St6galnac3, Bpnt2, Rab2a, Chd7, Pip4p2, Pnisr, Coq3

Transcription factor: Elf5 (E74-like factor 5)
